GO term: regulation of inflammatory response
Species: Macaca mulatta
Database: Gene Ontology annotations
Description: Any process that modulates the frequency, rate or extent of the inflammatory response, the immediate defensive reaction (by vertebrate tissue) to infection or injury caused by chemical or physical agents.
Identifier: GO:0050727
Parent terms: is a regulation of defense response; is a regulation of response to external stimulus
Regulates: regulates inflammatory response
Child terms with annotated genes: regulation of acute inflammatory response (20); regulation of chronic inflammatory response (1); regulation of inflammatory response to antigenic stimulus (20); negative regulation of inflammatory response (109); positive regulation of inflammatory response (107); regulation of respiratory burst involved in inflammatory response (3); regulation of inflammatory response to wounding (10); regulation of neuroinflammatory response (23); regulation of histamine secretion by mast cell (4)
Aspect: biological process
Evidence codes: IBA biological aspect of ancestor; IEA electronic annotation; ISS sequence or structural similarity

Genes annotated directly (1):
- CCR2 (C-C motif chemokine receptor 2): involved in, IEA; ISS

Genes annotated directly: involved in, IEA (43):
NLRP1, AKNA, BIRC2, ALOX5, DAGLB, PTGES, FBXL2, ABHD12, ADAMTS12, ACE2, RELA, TLR4, MGLL, CASP4, LACC1, ALOX15, LRRC19, SHPK, JAK2, PIK3AP1, IL12B, ANXA1, USP18, FOXP1, LETMD1,
MEFV, PARK7, NOD2, GPSM3, TNC, MYD88, SETD6, IFI16, NR1D2, BST1, ARMH4, TLR9, AGER, CYLD, BIRC3, PYCARD, CMA1, PSMA6

Genes annotated directly: involved in, IBA; IEA (5):
AHSG, NLRP6, SBNO2, SEMA7A, SPATA2

Genes annotated directly: involved in, IBA (21):
BCL6B, NLRP7, NLRP8, NLRP9, NLRP3, NLRP2, NLRP12, GRN, NLRP10, NLRP4, CASP12, IL1R1, NLRP13, NLRP11, NLRP14, NLRP5, LOC706568, LOC700936, BCL6, IL36R, GGT1

Further genes annotated to more specific terms (199):
ACOD1, ADIPOQ, AGT, AHR, AOAH, APOA1, APOE, APP, ARNT, C1QTNF3, C2CD4A, C2CD4B, CALHM2, CAMK2N1, CASP3, CASP5, CCL1, CCL15, CCL3, CCL7, CCN3, CCN4, CCR1, CCR7, CD200,
CD200R1, CD200R1L, CD47, CD69, CD81, CDH5, CEBPB, CLEC12A, CLOCK, CST7, CX3CL1, CXCL17, DAGLA, DEFB114, DNASE1, DNASE1L3, DSG2, ELF4, ENPP3, ETS1, EXTL3, F12, FAM76B, FEM1A, FFAR2,
FFAR4, FGR, FNDC4, FPR2, FXR1, FYN, GATA3, GBA1, GHSR, GNA14, GPER1, GPR31, GPR4, GPS2, GSDMD, GZMK, HYAL2, IFI35, IFNG, IGF1, IL10, IL10RA, IL13, IL16, IL17A,
IL17RA, IL18, IL1B, IL22, IL22RA1, IL33, IL33R, IL4, IL6, INS, ISL1, KARS1, LBP, LDLR, LILRA5, LOC708732, LOC716890, LPCAT3, LPL, LRFN5, LRP1, MACIR, MAMU-E, MAP3K8, MAPK1,
MAPK13, MAPK3, MDK, MFHAS1, MKRN2, MMP26, MMP8, MVK, NAPEPLD, NFATC1, NFKB1, NFKBIA, NINJ1, NKG7, NLRC3, NMI, NR1D1, NR1H2, NR1H3, NR1H4, NR4A3, NXPE3, OSM, OTULIN, PDCD4,
PDE2A3, PLA2G2D, PLA2G3, PLCG2, PPARA, PPP1R13L, PRKAR1A, PRKAR1B, PRKAR2A, PRKAR2B, PRKCD, PRMT2, PRMT2IP, PROC, PSMA1, PSMB4, PTGER4, PTGIS, PTGS2, PTPN6, PYDC2, RB1, RIPK1, RORA, S100A8,
S100A9, SERPINE1, SETD4, SHARPIN, SMAD3, SNCA, SNX4, SOCS5, SOD1, SPHK1, SRC, STAP1, STAT3, SYK, SYT11, TAFA3, TGFB1, TIPE2, TLR2, TLR3, TLR6, TLR7, TNF, TNFAIP3, TNFAIP6,
TNFRSF11A, TNFRSF1A, TNFRSF1B, TNFSF11, TNFSF4, TRADD, TRAF1, TRAF2, TREM2, TRIM45, TRIM65, TRPV4, TTBK1, TTC1, TYRO3, UACA, UBAC2, VAMP7, VAMP8, WNT5A, YES1, ZDHHC5, ZDHHC9, ZP3
